Gene list: GNE myopathy ORPHA:602
Species: Homo sapiens
Database: Enrichr library Orphanet Augmented 2021
Set type: genes associated with a disease
Resource: http://www.orphadata.org/

Genes (101):
TMEM181, INPP1, LOXL4, UBR1, ITPRIPL2, MUC13, ADH1C, CRYBG3, PRSS12, GNE, MET, SPAG9, ECHDC1, RDH10, POGLUT3, HECTD1, TMEM220, ACBD5, NNT, NAB1, PIBF1, SLC35F5, USP9X, ROCK2, SIK2,
CFB, FARP2, ACSL4, FAM135A, FMNL2, SKIC3, PLCE1, PM20D2, TSPAN8, CFI, TMEM106B, SLC35D1, LMO7, LPGAT1, DEPDC7, CCDC82, ITGA1, UBR4, AGPS, PTPRH, DIS3, SEC24A, ABCD3, PDZD8, ANGPTL3,
ARFGEF2, CPD, CLINT1, KTN1, CNN3, OSBPL9, PPARA, ZNF655, TSPAN3, GFPT1, ATP13A3, PIGR, KIF13B, RPS6KA3, FNDC3A, CAST, MCFD2, MBNL2, ME3, ERLIN1, SPTBN1, ACO1, PDE8A, OTUD4, SLC35A3,
TASOR, RARRES1, ITCH, SMC5, AFF4, ARHGAP12, SLC41A2, ZBTB38, SH3PXD2A, TRIP12, LMAN1, NDUFS1, USP24, GDA, CPLANE1, UGGT1, TFCP2, SLC16A4, SOCS6, SLCO1B3, PTAR1, TM9SF3, GLIS3, DNMBP, IBTK,
CPNE8
